Phenotype: Neonatal omphalitis
Species: Homo sapiens
Database: Human Phenotype Ontology gene annotations
Description: An infection of the umbilicus and/or surrounding tissues occurring in the neonatal period.
Identifier: HP:0032435
Synonyms: Omphalitis; Umbilical cord stump infection
Parent terms: is a Abnormality of the umbilical cord

Genes with this phenotype in their diseases (11):
- ARPC5 (actin related protein 2/3 complex subunit 5): immunodeficiency 113 with autoimmunity and autoinflammation (OMIM:620565, 1/2)
- C1QC (complement C1q C chain): C1q Deficiency 3 (OMIM:620322, 1/2)
- CLPB (ClpB family mitochondrial disaggregase): 3-methylglutaconic aciduria type 7a (OMIM:619835, 1/6)
- FCGR3B (Fc gamma receptor IIIb): Neonatal alloimmune neutropenia (ORPHA:464370, occasional)
- G6PC3 (glucose-6-phosphatase catalytic subunit 3): autosomal recessive severe congenital neutropenia due to G6PC3 deficiency (OMIM:612541, 1/12)
- ITGB2 (integrin subunit beta 2): leukocyte adhesion deficiency 1 (OMIM:116920, occasional)
- OTULIN (OTU deubiquitinase with linear linkage specificity): autoinflammation, panniculitis, and dermatosis syndrome, autosomal dominant (OMIM:621030, 1/1)
- RAC2 (Rac family small GTPase 2): neutrophil immunodeficiency syndrome (OMIM:608203, 1/1)
- RBCK1 (RANBP2-type and C3HC4-type zinc finger containing 1): polyglucosan body myopathy 1 with or without immunodeficiency (OMIM:615895, 1/3)
- RNF31 (ring finger protein 31): immunodeficiency 115 with autoinflammation (OMIM:620632, 1/2)
- SMARCD2 (SWI/SNF related BAF chromatin remodeling complex subunit D2): specific granule deficiency 2 (OMIM:617475, 1/4)
